Organism: Homo sapiens
Source: Probes & Drugs

Targets (5):
- GRIA1 (glutamate ionotropic receptor AMPA type subunit 1): biochemical pActivity 4.01
- GRIA2 (glutamate ionotropic receptor AMPA type subunit 2): biochemical pActivity 4.01
- GRIA3 (glutamate ionotropic receptor AMPA type subunit 3): biochemical pActivity 4.01
- GRIA4 (glutamate ionotropic receptor AMPA type subunit 4): biochemical pActivity 4.01
- GRIK1 (glutamate ionotropic receptor kainate type subunit 1): biochemical pActivity 5.96

Compound: UBP 296
